Set: PMC8967035-pone.0262378.s009.xlsx-CPI1612 50 nM up-ZR751
Species: Homo sapiens
Database: Enrichr library Rummagene signatures
Study: PMC8967035
Set type: gene sets mined from supplementary tables of open-access papers
Resource: https://rummagene.com/

Labelled up (912):
SLC41A1, NUP37, ZGRF1, TMEM17, ZNF23, SPRY3, EFNB1, CCDC138, RBAK, PAG1, GUCY1B1, MEGF10, HRNR, ABITRAM, PPP2R5B, TTC33, LRRC3, PPFIA4, GPR155, NAP1L5, B4GALT6, GAS7, BTBD10, GET1, SNAPC1,
TRA2A, LAMA2, PINLYP, SLC60A1, SCN8A, SHOX2, JAKMIP2, CSRP2, ZNF561, DSN1, PCDHGA4, INTS15, ZNF764, CCDC77, SPIN4, SUPT7L, PTPDC1, NLRX1, PCDHB7, LSM6, LRRIQ3, DNAAF4, KBTBD8, SPRTN, INPP1,
ELOVL4, IRF7, ZNF732, ARL15, CENPC, NR4A3, ZNF318, MCAM, SPATA6L, ARMCX5-GPRASP2, NKX2-8, CYP20A1, SPEF1, PCDHA9, PCDH20, YIPF5, NEIL3, ESCO2, TFCP2L1, USP49, HELQ, HAS3, ING3, POM121, PCDHB4,
TTPA, TMEFF1, ARMCX1, RMDN2, BTN2A1, RECQL, SYN1, PLEKHO2, ZKSCAN5, DHX57, CDK5R2, SPART, AKAP5, ZNF235, RAB11FIP2, ELP4, MSANTD3-TMEFF1, NUDT11, TYW1, HOXD1, GPALPP1, SAXO6, NINL, TMEM209, POU4F3,
GPR27, NKX2-5, SMIM10, ZDBF2, PLPPR1, AGO3, HELB, ZFP37, ASAH2, EME1, BBS5, ZSWIM3, DBR1, GPX8, CAPRIN2, IMMP1L, SLC22A17, SYT3, STEAP1B, KIF7, ARMCX2, SOX7, DUSP19, RPRD1B, SGTB,
EXO5, SPATA4, MLF1, HSD17B11, HOXA3, EID2, FAM222B, SENP2, DCLRE1B, PCDHGA7, CEP78, CHAC2, PELI1, FOXD3, SAMHD1, RGL1, CD83, GNG7, POM121C, PEG3, TMCC2, ULBP1, DZIP1, RNFT1, ZNF641,
MATCAP2, ADAP2, PCDHA7, TCTN2, KATNAL1, ETV1, BRCA2, KBTBD7, ZNF385B, CCNE2, CCP110, LZTS1, PABIR1, PRPF18, MKRN2OS, EHD3, PCDHGB2, PAIP2B, CSGALNACT2, DPF1, NMNAT2, AMIGO3, ANGPTL6, VWDE, ZC3HC1,
SLC12A6, FOXO3, SLC67A2, NEU3, SGCB, IBA57, ARG2, SIMC1, TMEM128, FLNC, HOXA5, HERPUD2, ATG4A, TGDS, RPGR, FBXL3, BICD1, CHST7, CDK2, INPP5E, CORO6, KCNRG, LIPT2, MTERF1, GFI1,
IFT46, ZNF322, MTBP, DCUN1D3, MOXD1, FAM161A, TAFA4, SLC25A34, HYDIN, SALL2, RAI2, MAP3K10, ASB3, ARSK, SLC38A9, SHROOM1, FZD8, SEMA4F, FAM184A, ZFP69, RTL5, PCDHB10, GMCL1, TWIST2, RBBP5,
UGT8, ANAPC10, ZNF880, ULBP3, CCDC87, ZNF354C, CCDC80, KCNN2, FLRT2, NSUN3, EFCAB12, FANCB, HMG20A, TNNI3K, FGF7, FBXO48, ELAC1, DMRT2, PAPOLG, RASAL3, ESYT3, PCTP, RAB2B, FAM227A, CHRFAM7A,
TSPAN6, SLC25A4, ANKRD65, KLHL2, ACAD11, TMED8, CCDC34, GPR75-ASB3, CHAMP1, BAG2, INTS6L, SPRY2, LRGUK, FAM171A2, ATOH1, CCDC88A, CNEP1R1, CDADC1, TRIM2, ABHD10, DEPDC1, ALDH1L2, ERCC4, ZNF709, FBLN7,
GDPD1, DHDH, HSF2, KRR1, ASPG, SLC9B2, HNRNPA1L3, DPYSL3, PGBD1, SLC26A3, SPATA17, EXTL3, ASH2L, ZUP1, CHRNA7, PTAR1, IGSF1, RAB39B, SENP1, ATG4C, ZCCHC9, DCAF12L1, TAF3, RPP30, CYP26B1,
BMP2K, LIPT1, LIX1L, ZBED6, LHFPL4, ZNF221, MAP1A, ZNF585B, TBCCD1, RBM14-RBM4, ESRRB, SEMA6C, RPS6KC1, PJA1, CFL2, CHM, NUDT10, FAM117A, HNRNPA1, ZNF365, NLRP14, TRAM1L1, PCDHB8, RAG1, CCDC136,
CSTF2, TK2, ZNF333, MRPS31, SYNM, MANEA, TMEM171, SLFN12, CAND2, LMBR1L, MPHOSPH9, HAUS5, WDR76, DNAJC27, INO80D, NKX3-1, BAIAP3, TAF1A, ZNF280C, HLX, SLC35B4, UNC119B, SLC25A48, ARL6, NME7,
POMK, TMOD2, MTRF1, CCDC121, RSRC2, GPX7, TMEM237, DNAJC28, SLU7, SPATA7, MAT2B, CCDC174, PRSS16, GJC1, BTN2A2, RNF6, AGFG2, VANGL2, STEAP2, TRIM23, ASPHD2, ST6GAL2, GFPT2, CLCN5, GGT7,
NKIRAS1, PCNX4, SRSF6, PUS3, ENOX2, C1QL4, EOGT, ODAD2, TMX4, FRS3, PRKAB2, ILDR2, SCAI, ANKAR, ZNF266, ZNF45, VSTM4, USP30, SORBS1, PRPF38A, SDHAF4, SPC25, PGGT1B, FKRP, CDKL5,
HPF1, PCDHB16, GNE, EIF2AK2, ANKRA2, TYW1B, ZNF182, MCM10, BCAS2, TMEM47, ZNF708, FRMD5, CIBAR1, SERGEF, FIGNL1, ARID3B, ZNF106, AKAP7, CASP8AP2, GPR176, NSMCE3, PIWIL2, LYSMD1, TMEM263, CHMP4C,
TBPL1, P3H1, DNAJC24, CGRRF1, E2F7, EGR4, BTN2A3P, THAP1, BBS7, PCDHGA10, SMIM10L2A, YPEL1, ZNF90, CCDC59, STEAP1, TMEM39A, MAP2K6, ULBP2, KLHL32, LIN52, GSC, CHIC2, CLDN12, EXO1, ZNF275,
SLFN11, B3GALT1, RAB9B, MORN3, MOSPD2, NRDE2, SKP2, SKA1, MAPKBP1, GMCL2, MBIP, ACTA1, ERCC6, GRID2IP, MED30, HPSE, SGK1, SMN1, DOP1A, PAX1, RANBP2, RBMX2, ZC2HC1A, DPF3, ZNF136,
DSEL, NPBWR1, CBLN1, PCDH11Y, CCNJ, ACBD7, ZC4H2, ADRA2B, CFAP20, ZNF595, GTPBP8, SLC9A6, ELAVL2, GLIPR1, KLHL20, SEC22A, EIF5A2, ZFP90, STIMATE, BET1, CCDC116, TLR3, FAM229B, OTUD3, AFAP1L1,
FLT4, FNIP2, CFAP65, MED12L, ANKRD26, OSTM1, METTL22, RASGRP1, BATF2, KIF21B, METTL14, IQCC, GCSAM, ZNF483, HUS1, APBB1, HOXB6, TCEAL9, LIN9, NPL, DCLRE1A, SLC38A7, LIG4, RHEBL1, SDE2,
FBN1, ASTE1, UBE2W, IMPA1, FAM53C, ANTXR1, ELOVL3, ZNF821, LCMT2, CGAS, LANCL2, MIS18A, PHF20L1, LYSMD4, ZKSCAN8, FAM169A, FAM78B, LVRN, DYNC1I1, LRAT, DDIAS, SMN2, IL7, WDR47, SYT11,
BCL2L10, CHUK, WDR24, ZFAND4, RBM14, ENPP4, RBM22, HCFC2, DUSP18, MAGEH1, RBM24, BRSK2, PCDHGB7, MTHFS, SYK, NKPD1, TIGAR, SH3GL2, MINPP1, CEP19, RIMOC1, PLAG1, CEP295, CWC22, TMX1,
GPR156, AK5, DNAJB5, TP73, PNPLA8, ZNF716, KIF3A, NPHP1, ZNF117, DISP1, GALK2, ZNF784, CTH, PABPC4L, GMNC, NEDD1, CYP7B1, GSPT2, IGSF9B, HRH2, TMEM151A, IL22RA1, PRXL2C, RIBC2, POC5,
DNAJC12, LCLAT1, PDCD7, ARHGEF25, CPT1C, CHAC1, PRKRIP1, SHF, JCAD, PYGO1, CSNK1G1, POGLUT2, AP3B2, KBTBD11, PIGH, FSD1, PRKD3, BCL6B, DCP1A, CEP97, POM121B, PRKAA2, RNF180, EPHX4, TMEM216,
LIFR, ICA1L, POLR3F, DCAF12L2, HLA-DMB, DNA2, SLFN12L, PCDHB9, PIP4P2, COL6A2, CCIN, CYB5R4, TCF19, RIC8B, WDCP, TANGO6, ETAA1, CEP120, TMEM154, SPICE1, EMILIN2, ZNF618, TRMT11, HSPA13, CFAP69,
OR2A5, LRRC4B, CCDC15, APBA3, POLR1F, NAP1L2, RBM11, FAAP24, LRP12, CCN1, CDK5R1, TMEM68, NSMAF, RNF8, FBXO43, TUB, ZNF112, TIGD3, KRABD5, APLF, DAAM2, FBXO33, NSUN7, DTL, ZNF562,
ALKBH4, SLC25A42, CLSPN, PCDHB6, TUBB4A, ZNF697, MOB1B, TTPAL, BBS12, SAAL1, FNDC4, SMG8, ATAD5, TMEM108, BBS10, SACS, AASDH, KCNV1, ZNF585A, HOXA6, PCDHGB6, PRDM6, CFAP70, OSBPL8, NUDT17,
SIRT4, ZNF490, VAMP4, HELZ2, TATDN3, SP4, PLEKHM3, FAM221A, LHX2, MMGT1, CDC5L, GPR3, PCDHB14, SHCBP1, MICU3, ARL13B, SCML2, PCDHB13, TMPRSS5, RAD54L2, PCDH11X, MIER3, LIMD2, ARMCX6, BEX2,
HBEGF, HNRNPA1L2, DYRK3, DZIP1L, C5, PIERCE2, PGBD2, PCDHB5, HEYL, ENTPD7, LGALS4, EID2B, FSCN1, CCDC180, PWWP3B, ESS2, MKS1, EDRF1, EXOG, ZNF287, CRLF3, BCORL1, PNMA2, ATP10D, SLC45A4,
ERO1B, PACC1, TMEM169, LRRC57, ISY1-RAB43, LSM11, MOSPD1, MNS1, RDH12, DBT, FAM241B, WDR17, ZNF726, SH2B3, MND1, INSM2, KIF3C, TPST1, OGDHL, XK, ATP6V0A2, ZBTB38, MAP6, SKIDA1, NDN,
TMEM74, GLRB, AASS, DNAJB4, GPATCH11, ZNF728, ACVR1C, STARD5, ZMYM1, FASTKD1, ST3GAL2, RGS9, AMACR, CCDC126, EXOSC9, KLF15, B3GLCT, SYNRG, P2RY1, TMEM170A, SLAIN1, DMBX1, FBXO10, EAF1, CAAP1,
SLC16A1, CCDC184, ZNF445, TTC5, PAPLN, LRRC8C, SUV39H2, DENND2C, PAQR3, PARP2, SIRAL1, MSX1, GLCCI1, PTPRE, ZNF426, TMEM98, AARD, KCNK13, REEP2, SMIM3, EOMES, FRRS1, FFAR4, ASNS, PRKACB,
LRRIQ1, CRISPLD1, MFAP3, CYP2U1, SLCO4C1, RBBP9, MMS22L, ACTRT3, PDX1, RADX, POLR3GL, TIPIN, MAPK8, CRIPT, NAP1L3, PLCXD2, MOCS1, CCDC28A, SMIM10L2B, BEX1, NSG1, ZNF718, MAGEE1, SPAG8, SMYD4,
ATXN7L2, NSL1, RCBTB2, PSTK, CNNM2, EGR1, GPAM, NAPB, ISY1, COQ10A, ASF1B, KHK, GPRASP2, FES, GOLT1B, SERPINB5, MDH1B, SLFN13, GTF2B, ZBTB6, PCDHB3, HMGXB4, SESN3, SNRNP27, FAM161B,
SOX30, TEX30, CEP57L1, KIAA0825, PAK5, HSPA2, PTER, PNMA8A, USP51, ZBTB39, ZRANB1, FOXI3, TMEM170B, NOS3, DENND5B, BSN, ZNF284, ZNF2, SAMD15, CHST2, SMO, GEMIN2, SPDL1, R3HCC1, PLK4,
POMGNT2, TXNRD3, SLF1, OTUB2, WNK3, FPGT-TNNI3K, CCDC82, MTX3, HOXA7, RFC5, CHST10, ZSCAN12
